Gene list: TG(22:1(13Z)/20:4(5Z,8Z,11Z,14Z)/22:1(13Z))
Species: Homo sapiens
Database: Harmonizome dataset HMDB Metabolites of Enzymes
Link: http://www.hmdb.ca/metabolites/HMDB51731
Set type: metabolite
Association: protein-metabolite associations by manual literature curation
Measurement: association by literature curation

Genes (34):
APOA1, APOA4, APOA5, APOB, APOC3, APOE, CD36, CEL, CES1, CETP, CPT1A, CPT1B, CPT2, DGAT1, DGAT2, LIPA, LIPC, LIPE, LIPF, LIPG, LPL, MGLL, MOGAT1, MOGAT2, MOGAT3,
MTTP, P4HB, PLB1, PNLIP, PNLIPRP1, PNLIPRP2, PNPLA3, PNPLA4, SLC27A1
